Koolen de Vries syndrome
Rattus norvegicus, Alliance of Genome Resources disease annotations

A syndrome that is characterized by developmental delay, intellectual disability, muscle weakness (hypotonia), epilepsy, distinctive facial features and congenital malformations of the heart, urogenital tract and the central nervous system, and has material basis in either a chromosome 17 (17q21.31) microdeletion or a mutation in the KANSL1-gene.

Identifier: DOID:0050880
Synonyms: 17q21.31 deletion syndrome; 17q21.31 microdeletion syndrome; chromosome 17q21.31 deletion syndrome; Chromosome 17q21.31 Microdeletion Syndrome; KANSL1-related condition; KANSL1-related intellectual disability syndrome
Parent terms: is a autosomal dominant intellectual developmental disorder; is a chromosomal deletion syndrome; is a Multiple Abnormalities
Evidence codes: IEA electronic annotation

Associated genes (2):
- Kansl1 (KAT8 regulatory NSL complex subunit 1): implicated via orthology, IEA based on KANSL1 (Hsa), Kansl1 (Mmu), nsl1 (Dme)
- Kansl1l (KAT8 regulatory NSL complex subunit 1-like): implicated via orthology, IEA based on nsl1 (Dme)
